GO term: taurine metabolic process
Species: Danio rerio
Database: Gene Ontology annotations
Description: The chemical reactions and pathways involving taurine (2-aminoethanesulfonic acid), a sulphur-containing amino acid derivative important in the metabolism of fats.
Identifier: GO:0019530
Synonyms: taurine metabolism
Parent terms: is a alkanesulfonate metabolic process
Child terms with annotated genes: taurine biosynthetic process (2)
Aspect: biological process
Evidence codes: ISS sequence or structural similarity

Genes annotated directly (1):
- pter (phosphotriesterase related): involved in, ISS

Further genes annotated to more specific terms (2):
- cdo1 (cysteine dioxygenase, type I)
- csad (cysteine sulfinic acid decarboxylase)
